Relations of Homo sapiens TXN2 in MSigDB transcription factor motif sets, through Pathway Commons

TXN2 has its expression controlled by GABPA; GABPB2; STAT1.